tartaric acid
Homo sapiens, DSigDB

Evidence: text mining of abstracts

Genes named with it (17):
- ATP8A2 (ATPase phospholipid transporting 8A2): PMID 23801044, 22102020, 20233924, 20558738, 19955264, 23472215
- BTF3P11 (basic transcription factor 3 pseudogene 11): PMID 21079361, 21035111, 22088466, 23954550, 21618594, 21193871
- CALCR (calcitonin receptor): PMID 20186669, 21945525, 21344383, 20673025, 21745106
- CD40LG (CD40 ligand): PMID 23136544, 25010555, 22357739, 23086404, 21745106, 22110749
- CEACAM1 (CEA cell adhesion molecule 1): PMID 20383631, 22517558, 24244350, 21339698, 20933278, 23015396
- CSF1 (colony stimulating factor 1): PMID 20839232, 21539907, 22790571, 19833242, 21855167, 21945525
- CXXC1 (CXXC finger protein 1): PMID 24069383, 24069383, 24116280, 22460930, 21085494, 21085494
- CYLD (CYLD lysine 63 deubiquitinase): PMID 24621387, 21914939, 24865976, 20959924, 23421145
- HTR4 (5-hydroxytryptamine receptor 4): PMID 20177374, 23994595, 23994595, 23994595, 23994595
- IL6 (interleukin 6): PMID 23733604, 23581513, 22380539, 24456966, 22939988, 23485680
- LDHA (lactate dehydrogenase A): PMID 22416895, 20485821, 21875392, 22071258, 22425651
- LNPEP (leucyl and cystinyl aminopeptidase): PMID 20178867, 22579636, 22997975, 24164629, 20383631, 23553950
- NFATC1 (nuclear factor of activated T cells 1): PMID 23990468, 20872577, 20397300, 20949013, 23996571, 23000414
- PTH (parathyroid hormone): PMID 21743289, 23830844, 20144552, 23578644, 19833242, 21720102
- SLC25A20 (solute carrier family 25 member 20): PMID 20067410, 23942871, 22799200, 24245149, 21945525
- TNFRSF11A (TNF receptor superfamily member 11a): PMID 22595116, 19927302, 23592138, 21216496, 24376342, 21085494
- TNFSF11 (TNF superfamily member 11): PMID 23644893, 22595116, 22088466, 23330366, 20839232, 20186669
